Organism: Homo sapiens
Source: Enrichr library Orphanet Augmented 2021
Set type: genes associated with a disease
Resource: http://www.orphadata.org/

Genes (101):
EHMT2, PRR12, UPF1, CHD4, SCRIB, PPP6R1, TCF3, KRI1, EDC4, PRRC2A, INO80E, ILF3, ZC3H18, DCAF15, CPSF7, SF3B2, SRRT, TELO2, MTA1, CIZ1, NELFB, DDX54, UBTF, DUS1L, ZNF777,
INCENP, SSRP1, FBXL19, SMARCD1, DDX23, ZC3H4, CABIN1, REXO1, SNRNP200, PRKCSH, HNRNPUL1, CEP131, SMPD4, MTA2, PRRC2B, LSM14B, PRPF6, RAVER1, TAB1, HNRNPL, GCN1, DAZAP1, EEF2, DDX42, CRAMP1,
SAMD1, BRPF1, U2AF2, INTS1, ZNF282, SUPT5H, SF3A2, ACIN1, SYMPK, TAOK2, KHSRP, POLRMT, NUMA1, SUPT6H, AP3D1, PTBP1, HNRNPM, GIGYF1, HNRNPA0, SNRNP70, USP19, SETD1A, MYBBP1A, RABL6, RNF40,
MCM3AP, CCAR2, MAZ, SART1, MLLT1, LRRC45, TTLL12, SF1, HCFC1, DIDO1, WDR5, CHTF18, SBF1, DHX38, SNAPC4, DGCR8, PRPF19, DHX37, GATAD2A, CPSF1, NEURL4, PHRF1, ZNF598, LDB1, RANBP3,
PATZ1

Set: Childhood-onset motor and cognitive regression syndrome with extrapyramidal movement disorder ORPHA:500180
